PMC6560163-fonc-09-00475.nxml--MYC Signature MYC
Homo sapiens, Enrichr library Rummagene transcription factors

Study: PMC6560163
Set type: gene sets mined from supplementary tables of open-access papers
Resource: https://rummagene.com/

Genes (21):
- VSIG2 (V-set and immunoglobulin domain containing 2)
- CAD (carbamoyl-phosphate synthetase 2, aspartate transcarbamylase, and dihydroorotase)
- TXNIP (thioredoxin interacting protein)
- RFC4 (replication factor C subunit 4)
- CDC20 (cell division cycle 20)
- CTSE (cathepsin E)
- MAD2L1 (mitotic arrest deficient 2 like 1)
- RAB25 (RAB25, member RAS oncogene family)
- GUSB (glucuronidase beta)
- SDHA (succinate dehydrogenase complex flavoprotein subunit A)
- ERN2 (endoplasmic reticulum to nucleus signaling 2)
- CCT4 (chaperonin containing TCP1 subunit 4)
- CLTC (clathrin heavy chain)
- RPL19 (ribosomal protein L19)
- MCM2 (minichromosome maintenance complex component 2)
- RUVBL2 (RuvB like AAA ATPase 2)
- TBP (TATA-box binding protein)
- KPNA2 (karyopherin subunit alpha 2)
- SRM (spermidine synthase)
- BCL2L15 (BCL2 like 15)
- PLK1 (polo like kinase 1)
